# D-502MG

Organism: Homo sapiens
Source: Enrichr library DepMap CRISPR GeneDependency CellLines 2023
Set type: genes whose CRISPR knockout reduces the fitness of a cancer cell line
Resource: https://depmap.org/

Genes (786):
IGF2BP2, NR2C2AP, AQP12B, FANCD2, SLC39A11, SFTA2, THAP5, TAGLN2, DNAH5, CTNNB1, KRT8, ISYNA1, UBIAD1, INS, THBS3, IER3, ADAT2, CYTH2, NASP, FANCI, EXTL2, MIIP, MTRF1L, LENEP, MAP2K7,
CDK10, PNKP, CEP170B, MT1F, MDM2, H3C3, SMS, C16orf90, UBALD2, UBE2Z, CLDN19, ZNHIT1, KLF16, NDUFB1, CHTOP, HNF1A, PEF1, EPHA10, COIL, CYGB, MORF4L1, RPS10, ARL10, LAGE3, RHOC,
PRDM10, HEATR3, AKR1D1, UBE2S, SEPSECS, ZBTB45, PRADC1, WDR88, KAT7, CATSPERQ, ZMYM2, DAP, H2AC7, SPTSSA, C1QBP, BRD7, LY6E, RCN1, CCNB1IP1, ZWILCH, TUBE1, TAX1BP3, NUP188, FAM229A, NME2,
NUP35, PIEZO1, SSR2, DPM3, RHOF, TXNDC9, KIFBP, PLEKHM1, PIGY, RIF1, MAFG, CSK, BNIP2, ZC3H3, PPP2R5E, SLC16A5, DLG5, GET4, RIT1, SAXO2, TPSAB1, AOC1, ATP5MC1, SPRR1B, ATP5MC2,
CD300C, SYPL2, FAM204A, ACR, GGTLC1, STK3, KIAA1143, QRSL1, RALBP1, EEFSEC, FASN, ELK1, RAB37, MYSM1, COP1, ERBB3, RBSN, DICER1, SYNPO2L, TWF1, MPHOSPH8, RELA, MROH6, SUMO2, COQ2,
LIG1, MUC20, HS3ST3A1, CACYBP, MRPL24, SLC34A3, ALX3, CHFR, PARP1, MCPH1, KRTAP19-7, SOS2, COG7, AMY2A, LST1, PIN4, RPL36A, CDK6, TOX4, CTC1, MFSD11, PPP6R2, TNFRSF8, RPL21, TMEM276,
MELK, ZNF578, RHOG, WDR36, SNRPD3, VCL, RPP25L, CDK5RAP3, BTBD7, BBLN, ZFAND5, MECR, AKR1B15, CA9, DNAJC12, NFE2L3, ATXN2L, ZEB2, PDCL3, KLHDC8A, PIGC, DVL1, SIGLEC11, INTS4, ARHGAP11A,
EIF3L, GCSH, FCGR1A, KRTAP5-3, LRP1B, CASC3, TMEM235, TULP4, DCTN1, BMPR1A, AANAT, HENMT1, RPSA, MRPS6, ABHD17A, LMBR1L, TPRKB, ATP5MG, TPM2, COX6B1, TRIM46, PSRC1, KLRC2, ANKRD65, HNRNPR,
METTL1, ERCC6L, H4C9, NUDT16L1, ENSA, FAAP100, SERF2, NDUFV1, ADRM1, NFRKB, HAPSTR1, TMEM54, NPM1, MAPK15, FAM25A, MAP3K11, TUBA3C, INTS15, NUDT8, TMEM92, TOR2A, SCRT1, HSD3B1, GRAP, TCERG1,
SHE, KCNC4, TOR1AIP2, HCFC1R1, NSUN4, USE1, ZFC3H1, PAIP1, PDCD5, ADAM33, MRM2, TMEM212, PHF12, HNRNPA1, RPL13A, ARHGAP39, PTPN1, XRCC1, RHBDF2, UBE2W, NOTUM, RHBDF1, VPS52, TRAPPC9, PSENEN,
CERS2, HEATR5B, ANAPC7, MPRIP, CENPX, ARPC2, MRPL48, UCN, HYDIN, METTL17, BLTP2, CYTH3, ANP32E, TNPO1, ANKRD52, RPL6, USP18, H2BC17, LTC4S, ATMIN, TRIM61, RABL2B, SDK2, RHOA, EAF1,
NHSL3, MEAF6, COL1A1, RP9, GNB3, SECTM1, JUN, LSM12, BTBD17, TESK2, IMMT, CEMP1, ALG8, LCN15, PIK3CA, CLDN6, JMJD6, MMP23B, TRIM65, SMG1, GNB1, EVPL, XRCC2, AK2, ABRAXAS1,
THPO, PIK3CD, ANGPTL5, CD276, DYNLT4, CYTH1, CBLL1, CYC1, RAPGEF1, SEC23IP, ZFP69, ALPG, BRI3, GNB2, LGALS9, INPP5B, SLX4, CSPG4, EEF1D, PTAR1, MDM4, RILP, H3-4, DSTN, APRT,
PAIP2, MBTD1, PPP2R5C, CMC1, COXFA4, DAXX, SLC6A17, ARMC10, PRCC, PER2, CXCL2, PPIP5K1, CYP4F11, DDX1, KLHL27, CMIP, RPL15, VEZF1, NDE1, CRYGD, TSLIG2, SACK1E, ADAT3, PDPR, NSMCE1,
DDA1, PTMS, INHBE, MRPL28, BARD1, UNK, KLF17, BRCA1, DPM2, VTCN1, SLC25A38, DYRK2, HJV, VCPKMT, ZNF532, FLYWCH1, PCGF1, CDC42SE1, CDH2, NSMCE2, GPIHBP1, MXRA7, INTS10, PPM1D, EPN3,
KIAA2013, UBAP2L, BCL2L12, PRDX2, FOXJ1, C18ORF21, TECPR1, TCF25, MZF1, RFWD3, SMIM5, WAPL, PHF23, XYLT2, GRID2IP, USP30, ZFP36L1, SLC52A2, CST4, SSBP3, PAQR6, YTHDF2, SPINT1, RNF41, CPAMD8,
KRTCAP2, EGFR, LYPD2, TXNRD1, WDR86, RBM12B, ZNF658, CPM, LMTK1, IGLON5, AP1M1, ENHO, PTCH2, PKN2, RSAD1, PLEC, TALDO1, SPEF1, H3C11, ADA, NPB, METTL15, RANBP3, VCF2, SOFU1,
WWTR1, SINHCAF, MED7, BRAT1, SVBP, RSPH9, TRIO, CA5A, CORO1A, SH2D3C, GNAI2, CNOT9, AQP7, POLR1G, UQCC3, GRHPR, SACK1C, TSACC, NBEAL1, CRK, COG6, PALM, KRTAP12-4, RPS2, TLK1,
KRTAP21-1, TSEN34, EXOC8, ATP23, HOXB8, LMNA, CD3D, SPIC, POLQ, MAPRE1, DUXA, TYRO3, RALGAPA1, AGO2, LEMD2, GML, ARMCX6, TEKT4, TMEM141, DMRTC2, SETD2, YPEL1, HADHA, E2F3, SPRR2F,
USP1, RHD, SCNM1, SMARCC1, NRDC, ZNF213, H2BC10, ZNF285, TMEM230, PARS2, KRT83, SUZ12, REST, SYNGR2, CD44, VTI1B, FERMT3, SPRR1A, MYT1L, UBE2V1, RAB1A, DENND10, EHMT2, RNF168, RHPN1,
OLA1, EIF5AL1, PPM1G, FBXL6, KDELR2, SOWAHC, UBC, UPF3A, TMEM14B, IFITM5, SCG5, UBOX5, BRD1, BCL7A, GFUS, WFDC9, MRPL50, RAB42, CCL27, OSBPL2, UNC50, RPL23A, CHCHD3, TFB1M, ARHGAP27,
ASS1, CD7, PDCL, NAMPT, MYBPHL, SMIM3, SRSF9, CCDC137, C17orf58, RPL7L1, JPT1, CCDC90B, ENTR1, ZNF639, B3GAT3, GATAD2A, SIT1, CIZ1, GTF2H5, PC, QTGAL, MEIS2, ATP5ME, MRPL58, HID1,
STRIP1, CIMIP7, CEPT1, C1QTNF1, STRADB, SMAD4, KNTC1, SOX2, OSCP1, ATXN7L3, PCDHB7, PINX1, LCE3A, UNC13D, C5orf15, RGP1, FOXK1, LCE1F, KIF2C, KMT5B, UBR5, KDM8, FSCN2, GLRX3, S100A14,
SSX3, UBA5, MCMBP, FOXO3B, LGALS3BP, KATNB1, HNRNPA2B1, ZSWIM8, IRS2, THRSP, HAPLN2, EEF1A1, CALML6, SLC45A4, EIF4H, C3orf70, FNDC3B, FOSL1, GTF2I, TRAPPC13, FERMT2, KMT2A, MEIOC, KDM5C, SERP1,
UBE2O, NEDD9, SLC25A41, H2AC8, C10orf95, MOGS, CCDC74B, WDR76, ZMYND8, GJA1, TEDC1, FBLIM1, IL40, LCE4A, ILK, HYLS1, SNX15, PRKCZ, IGF1R, PPP1R14D, SLC25A5, SELENOW, ST6GALNAC1, AGAP2, CENPF,
XAGE3, YWHAZ, TACC3, NDUFA2, DYNC1LI2, FAM50A, CEND1, MATR3, ITGAV, GPAT2, PIGH, PAN2, ARL8B, ITGB5, RRN3, YEATS2, COG4, SYNCRIP, SLC25A10, SOX3, LCE2C, WARS2, PLAC8, H3C4, C9orf78,
OTUB1, MIF4GD, TEPSIN, WDR73, GJB3, ZCCHC10, CDC25B, TRIP13, CITED2, HNRNPA1L2, CIMIP1, PRKAR1A, S100A11, RTRAF, POT1, VOPP1, KPNA2, CNOT7, NSMCE4A, ARHGEF5, ITM2B, MCCD1, HSF1, PTK2, DPY30,
ZNF479, ACD, PITX1, VPS16, IL9R, KRAS, VDAC3, HLA-DMA, KRTAP19-6, CBX1, MPPE1, INTS14, ADAM11, TDG, EIF3K, GNAQ, C8orf33, KIF14, HCN2, LRP4, AKIRIN1, PYM1, FBLN7, CLK2, SUOX,
MIOS, TTC24, TUBB2B, ARPP19, PIGO, DOT1L, STT3A, SMPD4, LRRC45, RPL35A, ALG5, MYZAP, SLC44A3, CROCC, STARD7, TCEAL3, TEN1, SHOC2, LSM14A, RMI2, CD177, MALL, CS, TMEM44, ST3GAL1,
REM1, SLC39A4, CRAMP1, YIPF3, KRTAP10-9, H3C7, SRRM2, UBE2Q1, CENPP, BOLA3, BRMS1, CNOT2, PDE6G, WDR70, SCYL1, ZNF91, SLC25A28, HSBP1, DNAJB6, MKRN1, CHCHD5, PKIG, MYCBPAP, COX5B, LENG8,
ATP8B2, CEP131, YJEFN3, CXCL1, GOLGA3, SHISA5, H3-3B, RTTN, PDS5A, WDR48, ZBTB12, UBE2T, PSTK, TEX19, CTDNEP1, CARD14, GGT1, BRIP1, CNTN1, DPH1, TEF, TTC14, MRPS7, GGCX, ALDOC,
CIRSR, NME1, DEF8, ENPP7, SERINC4, LCE1B, CKS2, ID2, SIRT7, GABARAP, KRTAP4-9
